leukotriene A4 biosynthetic process
Macaca mulatta, Gene Ontology annotations

The chemical reactions and pathways resulting in the formation of leukotriene A4.

Identifier: GO:1901753
Synonyms: eoxin A4 biosynthesis; leukotriene A4 anabolism; leukotriene A4 biosynthesis; leukotriene A4 formation; leukotriene A4 synthesis; LTA4 biosynthesis
Parent terms: is a leukotriene biosynthetic process; is a long-chain fatty acid biosynthetic process; is a ether biosynthetic process; is a fatty acid derivative biosynthetic process; is a leukotriene A4 metabolic process
Aspect: biological process
Evidence codes: IEA electronic annotation

Genes annotated directly (1):
- ALOX5 (arachidonate 5-lipoxygenase): involved in, IEA
